Factor: IRF1 (interferon regulatory factor 1) (part 4 of 5)
Species: Homo sapiens
Database: GTRD 20.06
Method: at least one ChIP-seq meta-cluster of the factor in the promoter, -1000 to +100 bp from the transcription start site

Bound genes, continued:
MACROD2 MACROH2A1 MAD1L1 MAD2L1 MAD2L1BP MAD2L2 MADCAM1 MADD MAEA MAF1 MAFA MAFB MAFF MAFG MAFK MAFTRR MAGI1-IT1 MAGI3 MAGIX MAGOH MAGOH-DT MAGOHB MAGT1 MAHAC MAIP1
MAK MAK16 MAL2 MALAT1 MALL MALSU1 MALT1 MAML1 MAML2 MAML3 MAN1A1 MAN1A2 MAN1B1 MAN1B1-DT MAN2A1 MAN2A2 MAN2B1 MAN2B2 MAN2C1 MANBA MANBAL MANCR MANEA MANF MANSC1
MAOA MAP1A MAP1LC3A MAP1LC3B MAP1LC3B2 MAP1S MAP2K1 MAP2K3 MAP2K4 MAP2K4P1 MAP2K5 MAP2K5-DT MAP2K6 MAP2K7 MAP3K1 MAP3K10 MAP3K11 MAP3K12 MAP3K13 MAP3K14 MAP3K2 MAP3K2-DT MAP3K20 MAP3K21 MAP3K3
MAP3K4 MAP3K5 MAP3K7 MAP3K7CL MAP3K8 MAP3K9 MAP3K9-DT MAP4 MAP4K1 MAP4K2 MAP4K3 MAP4K3-DT MAP4K5 MAP6D1 MAP7 MAP7-AS1 MAP7D1 MAP7D3 MAPDA MAPK1 MAPK10 MAPK11 MAPK13 MAPK14 MAPK15
MAPK1IP1L MAPK3 MAPK6 MAPK6-DT MAPK7 MAPK8 MAPK8IP1 MAPK8IP3 MAPK9 MAPK9-DT MAPKAP1 MAPKAPK3 MAPKAPK5 MAPKAPK5-AS1 MAPKBP1 MAPRE1 MAPRE2 MAPRE3 MAPT MARCHF1 MARCHF2 MARCHF3 MARCHF5 MARCHF6 MARCHF6-DT
MARCHF7 MARCHF8 MARCHF9 MARCKS MARCKSL1 MARCOL MARF1 MARK1 MARK2 MARK3 MARK4 MARS1 MARS2 MARVELD1 MASP1 MAST1 MAST2 MAST3 MAST4 MASTL MAT1A MAT2A MAT2B MATCAP1 MATCAP2
MATN1-AS1 MATR3 MAU2 MAVS MAX MAX-AS1 MAZ MB21D2 MBD1 MBD2 MBD3 MBD3L1 MBD4 MBD5 MBD6 MBIP MBL1P MBLAC2 MBNL1 MBNL2 MBNL3 MBOAT1 MBOAT2 MBOAT4 MBOAT7
MBP MBTD1 MBTPS1 MBTPS2 MCAT MCCC1 MCCC2 MCEE MCF2L MCF2L2 MCFD2 MCIDAS MCL1 MCM10 MCM2 MCM3 MCM3AP MCM3AP-AS1 MCM4 MCM5 MCM6 MCM7 MCM8 MCM8-AS1 MCM9
MCMBP MCMDC2 MCOLN1 MCOLN3 MCPH1 MCPH1-DT MCRIP1 MCRIP2 MCRS1 MCTP1 MCTP2 MCTS1 MCTS2 MCU MCUB MCUR1 MDC1 MDFI MDFIC MDGA1 MDH1 MDH1B MDH2 MDK MDM2
MDM4 MDN1 MDP1 ME1 ME2 ME3 MEA1 MEAF6 MEAK7 MECOM MECP2 MECR MED1 MED10 MED11 MED12L MED13 MED14 MED15 MED16 MED17 MED18 MED19 MED20 MED21
MED22 MED23 MED24 MED25 MED26 MED27 MED28 MED28-DT MED29 MED30 MED31 MED4 MED6 MED7 MED8 MED9 MEF2A MEF2C MEF2C-AS1 MEF2D MEFV MEGF6 MEGF8 MEGF9 MEI1
MEIG1 MEIOB MEIS1 MEIS1-AS2 MEIS2 MELK MELTF MEMO1 MEMO1P4 MEN1 MEPCE MERTK MESD MESP2 MEST MET METAP1 METAP1D METAP2 Metazoa_SRP METRN METRNL METTL1 METTL13 METTL14
METTL14-DT METTL15 METTL16 METTL17 METTL18 METTL21A METTL22 METTL23 METTL25 METTL25B METTL26 METTL27 METTL2A METTL2B METTL3 METTL4 METTL5 METTL6 METTL8 METTL9 MEX3A MEX3B MEX3C MEX3D MFAP1
MFAP3 MFF MFF-DT MFN1 MFN2 MFNG MFSD1 MFSD11 MFSD12 MFSD2A MFSD6 MFSD8 MGAM2 MGAT1 MGAT2 MGAT3 MGAT4B MGAT4D MGAT5 MGAT5B MGC16275 MGC27382 MGLL MGME1 MGP
MGRN1 MGST1 MGST2 MGST3 MHENCR MIA2 MIA2-AS1 MIA3 MIAT MIATNB MIB1 MIB2 MICA MICAL1 MICAL2 MICAL3 MICALL1 MICALL2 MICB MICOS10 MICOS10-DT MICOS13 MICU1 MICU2 MICU3
MID1 MID1IP1 MIDEAS MIDEAS-AS1 MIDN MIEF1 MIEF2 MIEN1 MIER1 MIER2 MIF MIF4GD MIF4GD-DT MIGA1 MIGA2 MIIP MILIP MILR1 MIMS1 MIMS2 MINCR MINDY1 MINDY2 MINDY2-DT MINDY3
MINPP1 MIOS MIPEP MIPEPP3 MIR100HG MIR1207 MIR1208 MIR1225 MIR1273C MIR1289-1 MIR1302-3 MIR137HG MIR146B MIR1538 MIR155HG MIR17HG MIR191 MIR1915 MIR193A MIR194-1 MIR194-2HG MIR200CHG MIR203A MIR205HG MIR210
MIR210HG MIR2113HG MIR2117HG MIR223HG MIR22HG MIR301B MIR3124 MIR3142HG MIR3143 MIR3153 MIR3155A MIR3164 MIR3178 MIR3180-5 MIR3181 MIR3185 MIR3188 MIR3189 MIR3190 MIR3195 MIR3199-2 MIR3202-1 MIR320A MIR320C1 MIR345
MIR34B MIR34C MIR3613 MIR3621 MIR3646 MIR3659HG MIR3661 MIR3667HG MIR3678 MIR375 MIR378D2HG MIR3912 MIR3913-1 MIR3925 MIR3926-2 MIR3928 MIR3936HG MIR3945 MIR3945HG MIR4258 MIR4259 MIR4276 MIR4278 MIR4285 MIR4290
MIR4323 MIR4422HG MIR4425 MIR4434 MIR4435-2HG MIR4449 MIR4453HG MIR4458HG MIR4466 MIR4470 MIR4471 MIR4477A MIR4479 MIR4482 MIR4493 MIR4495 MIR449C MIR4505 MIR4512 MIR4515 MIR4519 MIR4520-2 MIR4521 MIR4522 MIR4524B
MIR4525 MIR4530 MIR4638 MIR4645 MIR4664 MIR4665 MIR4669 MIR4674 MIR4677 MIR4697HG MIR4708 MIR4710 MIR4715 MIR4726 MIR4727 MIR4729 MIR4733 MIR4734 MIR4740 MIR4754 MIR4757 MIR4766 MIR4797 MIR4799 MIR4802
MIR4999 MIR5087 MIR5091 MIR5186 MIR5188 MIR5194 MIR548AJ1 MIR548AL MIR548AQ MIR548AW MIR548H2 MIR548U MIR549A MIR5580 MIR5588 MIR5684 MIR5685 MIR5689HG MIR5695 MIR5696 MIR5700 MIR583 MIR584 MIR587 MIR6080
MIR6089 MIR6090 MIR616 MIR638 MIR6509 MIR6735 MIR6737 MIR6781 MIR6782 MIR6790 MIR6821 MIR6853 MIR6865 MIR6879 MIR7111 MIR7155 MIR7160 MIR760 MIR762HG MIR7845 MIR7850 MIR8059 MIR8062 MIR9-1 MIR9-1HG
MIR9-3HG MIR924HG MIR933 MIR99AHG MIRLET7I MIRLET7IHG MIS12 MIS18A MIS18BP1 MISFA MISO1 MITD1 MITF MIX23 MKI67 MKKS MKLN1 MKLN1-AS MKNK1 MKNK2 MKRN1 MKRN2 MKS1 MLEC MLF1
MLF1-DT MLF2 MLH1 MLH3 MLKL MLLT1 MLLT10 MLLT3 MLLT6 MLPH MLST8 MLX MLXIP MLXIPL MLYCD MMAB MMACHC MMADHC MMD MMEL1 MMP1 MMP11 MMP14 MMP15 MMP24OS
MMP25 MMP28 MMP7 MMRN1 MMS22L MMUT MNAT1 MND1 MNDA MNMIP1 MNS1 MNT MNX1 MOAP1 MOB1A MOB3A MOB3C MOB4 MOCOS MOCS1 MOCS2 MOCS2-DT MOCS3 MOGS MOK
MON1A MON1B MON2 MORC2 MORC3 MORF4L1 MORF4L2 MORN1 MORN2 MORN4 MORN5 MOSMO MOSPD1 MOSPD2 MOSPD3 MOV10 MOV10L1 MPC1 MPC2 MPDU1 MPDU1-AS1 MPEG1 MPHOSPH10 MPHOSPH10P1 MPHOSPH6
MPHOSPH8 MPHOSPH9 MPI MPIG6B MPLKIP MPND MPP1 MPP2 MPP3 MPP7 MPPE1 MPRIP MPST MPV17 MPV17L MPV17L2 MPZ MPZL1 MPZL2 MR1 MRC1 MRE11 MRFAP1 MRFAP1L1 MRFAP1L2
MRGBP MRI1 MRM1 MRM2 MRM3 MRNIP MRNIP-DT MROCKI MROH1 MROH2B MROH6 MROH8 MRPL1 MRPL10 MRPL11 MRPL12 MRPL13 MRPL14 MRPL15 MRPL16 MRPL17 MRPL18 MRPL19 MRPL2 MRPL20
MRPL20-AS1 MRPL21 MRPL22 MRPL24 MRPL27 MRPL28 MRPL3 MRPL30 MRPL32 MRPL33 MRPL34 MRPL35 MRPL36 MRPL37 MRPL38 MRPL39 MRPL4 MRPL40 MRPL41 MRPL43 MRPL44 MRPL45 MRPL46 MRPL47 MRPL48
MRPL49 MRPL50 MRPL51 MRPL52 MRPL53 MRPL54 MRPL55 MRPL57 MRPL58 MRPL9 MRPS10 MRPS11 MRPS12 MRPS14 MRPS15 MRPS15P1 MRPS16 MRPS17 MRPS18A MRPS18B MRPS18C MRPS2 MRPS21 MRPS22 MRPS23
MRPS24 MRPS25 MRPS26 MRPS27 MRPS28 MRPS30 MRPS30-DT MRPS31 MRPS31P5 MRPS33 MRPS34 MRPS35 MRPS5 MRPS7 MRPS9 MRRF MRS2 MRTFA MRTFB MRTO4 MS4A14 MS4A6A MS4A7 MS4A8 MSANTD2
MSANTD2-AS1 MSANTD3 MSANTD4 MSH2 MSH3 MSH5 MSH5-SAPCD1 MSH6 MSI2 MSL1 MSL2 MSL3 MSL3P1 MSMO1 MSR1 MSRA MSRB1 MSRB2 MST1 MST1L MST1R MSTO1 MSX1 MT-ATP6 MT-ATP8
MT-CO1 MT-CO2 MT-CO3 MT-CYB MT-ND1 MT-ND2 MT-ND3 MT-ND4 MT-ND4L MT-ND5 MT-ND6 MT-RNR1 MT-RNR2 MT-TA MT-TC MT-TD MT-TE MT-TF MT-TG MT-TH MT-TI MT-TK MT-TL1 MT-TL2 MT-TM
MT-TN MT-TP MT-TQ MT-TR MT-TS1 MT-TS2 MT-TT MT-TV MT-TW MT-TY MT1A MT1E MT1F MT1G MT1X MT2A MTA2 MTA3 MTAP MTARC2 MTBP MTCH1 MTCH2 MTCL1 MTCL2
MTCO1P22 MTCO3P12 MTCP1 MTDH MTERF1 MTERF2 MTERF3 MTERF4 MTF1 MTF2 MTFMT MTFR1 MTFR1L MTFR2 MTG1 MTG2 MTHFD1 MTHFD1L MTHFD2 MTHFD2L MTHFR MTHFS MTHFSD MTIF2 MTIF3
MTLN MTM1 MTMR10 MTMR11 MTMR12 MTMR14 MTMR2 MTMR3 MTMR4 MTMR9 MTMR9LP MTNAP1 MTND1P15 MTND5P11 MTND5P8 MTND6P10 MTO1 MTOR MTPAP MTPN MTR MTRES1 MTREX MTRF1 MTRF1L
MTRFR MTRR MTSS1 MTTP MTURN MTUS1 MTUS2 MTX1 MTX2 MTX3 MUC1 MUC13 MUC20 MUC3A MUC4 MUC6 MUL1 MUS81 MUTYH MVB12A MVD MVK MVP MX1 MX2
MXD1 MXD3 MXD4 MXI1 MXRA7 MYADM MYB MYBBP1A MYBL1 MYBL2 MYBPC1 MYC MYCBP MYCBP2 MYCBPAP MYCL MYD88 MYDGF MYEF2 MYEOV MYG1 MYH10 MYH11 MYH14 MYH7B
MYH9 MYH9-DT MYL11 MYL12-AS1 MYL12A MYL12B MYL4 MYL5 MYL6 MYL6B MYL6B-AS1 MYLIP MYMX MYNN MYO10 MYO15A MYO15B MYO16 MYO18B MYO19 MYO1B MYO1B-AS1 MYO1C MYO1E MYO1F
MYO1G MYO3B-AS1 MYO5B MYO5C MYO9A MYO9B MYOF MYOM2 MYORG MYPOP MYRFL MYSM1 MYT1 MZF1 MZT1 MZT2A MZT2B N4BP1 N4BP2 N4BP2L1 N4BP2L2 N4BP3 NAA10 NAA15 NAA16
NAA20 NAA25 NAA30 NAA35 NAA38 NAA40 NAA50 NAA50P2 NAA60 NAA80 NAAA NAALAD2 NAALADL2 NAB1 NAB2 NABP1 NABP2 NACA NACA4P NACC1 NADK NADK2 NADSYN1 NAE1 NAF1
NAGA NAGK NAGLU NAGPA NAGS NAIF1 NALCN NALT1 NAMPT NAMPT-AS1 NANOS1 NANOS3 NANP NANS NAP1L1 NAP1L4 NAPA NAPB NAPEPLD NAPG NAPRT NAPSB NARF NARF-AS2 NARS1
NARS2 NASP NAT1 NAT10 NAT9 NATD1 NAV1 NAV2 NAV3 NAXD NBAS NBDY NBEA NBEAL1 NBEAL2 NBN NBPF1 NBPF11 NBPF12 NBPF25P NBPF3 NBR1 NBR2 NCAPD2 NCAPD3
NCAPG NCAPG2 NCAPH NCAPH2 NCBP1 NCBP2 NCBP2AS2 NCBP3 NCDN NCEH1 NCF2 NCF4 NCK1 NCK1-DT NCK2 NCKAP1 NCKAP1L NCKAP5 NCKAP5L NCKIPSD NCLN NCOA1 NCOA2 NCOA3 NCOA4
NCOA5 NCOA6 NCOA7 NCOR2 NCR3LG1 NCSTN NDC1 NDC80 NDE1 NDEL1 NDFIP2 NDFIP2-AS1 NDNF NDOR1 NDRG1 NDRG2 NDRG3 NDST2 NDUFA1 NDUFA10 NDUFA11 NDUFA12 NDUFA13 NDUFA2 NDUFA3
NDUFA5 NDUFA6 NDUFA6-DT NDUFA7 NDUFA8 NDUFA9 NDUFAB1 NDUFAF1 NDUFAF2 NDUFAF3 NDUFAF4 NDUFAF5 NDUFAF6 NDUFAF7 NDUFAF8 NDUFB1 NDUFB10 NDUFB11 NDUFB2 NDUFB2-AS1 NDUFB3 NDUFB4 NDUFB5 NDUFB6 NDUFB7
NDUFB8 NDUFB9 NDUFC1 NDUFC2 NDUFC2-KCTD14 NDUFS1 NDUFS2 NDUFS3 NDUFS4 NDUFS5 NDUFS6 NDUFS7 NDUFS8 NDUFV1 NDUFV1-DT NDUFV2 NDUFV2-AS1 NDUFV3 NEAT1 NEBL NECAB3 NECAP1 NECAP2 NECTIN1 NECTIN2
NECTIN3 NEDD1 NEDD4 NEDD4L NEDD8 NEDD8-MDP1 NEDD9 NEGR1 NEIL1 NEIL2 NEIL3 NEK10 NEK11 NEK2 NEK2-DT NEK4 NEK6 NEK7 NEK8 NEK9 NELFA NELFB NELFCD NELFE NEMF
NEMP1 NEMP2 NEMP2-DT NENF NEPRO-AS1 NES NET1 NETO2 NEU1 NEURL1-AS1 NEURL2 NEURL3 NEURL4 NEUROG2 NF1 NF2 NFAT5 NFATC1 NFATC2IP NFATC3 NFATC4 NFE2L1 NFE2L1-DT NFE2L2 NFE2L3
NFIA NFIB NFIB-AS1 NFIC NFIL3 NFIX NFKB1 NFKB2 NFKBIA NFKBIB NFKBID NFKBIE NFKBIL1 NFKBIZ NFRKB NFS1 NFU1 NFX1 NFXL1 NFYA NFYB NFYC NGDN NGLY1 NGRN
NHEJ1 NHERF1 NHERF2 NHLRC1 NHLRC2 NHLRC3 NHLRC4 NHP2 NHS NHSL3 NIBAN1 NIBAN2 NIBAN3 NICN1 NIF3L1 NIFK NIFK-AS1 NIN NINJ1 NINJ2 NINJ2-AS1 NINL NIP7 NIPA1 NIPA2
NIPAL1 NIPAL3 NIPAL4 NIPBL NIPSNAP1 NIPSNAP2 NIPSNAP3B NISCH NIT1 NIT2 NKAIN4 NKAP NKAPD1 NKAPP1 NKD1 NKILA NKIRAS1 NKIRAS2 NKPD1 NKTR NKX3-1 NKX3-2 NLE1 NLGN1 NLGN2
NLK NLN NLRC4 NLRC5 NLRP1 NLRP12 NLRP14 NLRP3 NLRP6 NLRX1 NMB NMD3 NME1 NME1-NME2 NME2 NME3 NME6 NME7 NMI NMNAT1 NMNAT2 NMNAT3 NMRAL1 NMRAL2P NMRK1
NMT1 NMT2 NNMT NNT NOA1 NOAZFP NOB1 NOC2L NOC2LP1 NOC3L NOC4L NOCT NOD1 NOD2 NOL10 NOL11 NOL12 NOL3 NOL4L NOL6 NOL7 NOL8 NOL9 NOLC1 NOP10
NOP14 NOP16 NOP2 NOP53 NOP56 NOP58 NOP9 NOPCHAP1 NORAD NOS3 NOSIP NOTCH1 NOTCH2 NOTCH4 NOVA2 NOXA1 NOXO1 NPAS1 NPAS2 NPAS4 NPAT NPC1 NPC2 NPDC1 NPHP1
NPHP3 NPHP3-ACAD11 NPHP3-AS1 NPHP4 NPHS1 NPIPB2 NPIPB8 NPL NPLOC4 NPM1 NPM3 NPR3 NPRL2 NPRL3 NPTN NPTX1 NPW NQO1 NQO1-DT NQO2 NQO2-AS1 NR1D1 NR1D2 NR1H2 NR1H3
NR1I2 NR2C1 NR2C2 NR2C2AP NR2E3 NR2F1 NR2F2 NR2F2-AS1 NR2F6 NR3C1 NR3C2 NR4A1 NR4A2 NR4A3 NR5A2 NR6A1 NRARP NRAS NRAV NRBF2 NRBP1 NRBP2 NRCAM NRDC NRDE2
NREP NRF1 NRGN NRIP1 NRL NRM NRP1 NRP2 NRSN2 NRSN2-AS1 NRXN2 NRXN3 NSA2 NSD1 NSD2 NSD3 NSDHL NSFL1C NSG2 NSL1 NSMAF NSMCE1 NSMCE1-DT NSMCE2 NSMCE3
NSMCE4A NSMF NSRP1 NSUN2 NSUN3 NSUN4 NSUN5 NSUN6 NSUN7 NT5C NT5C2 NT5C3A NT5DC1 NT5DC3 NT5M NTAN1 NTAN1P1 NTAN1P3 NTAQ1 NTHL1 NTMT1 NTN4 NTNG2 NTPCR NTRAS
NUAK2 NUB1 NUBP1 NUBP2 NUBPL NUCB1 NUCB2 NUCKS1 NUCLEOLIN NUDC NUDCD1 NUDCD2 NUDCD3 NUDT1 NUDT13 NUDT16 NUDT16-DT NUDT16L1 NUDT16L2P NUDT17 NUDT18 NUDT19 NUDT2 NUDT21 NUDT22
NUDT3 NUDT4 NUDT5 NUDT6 NUDT7 NUDT8 NUDT9 NUF2 NUFIP1 NUFIP2 NUMA1 NUMBL NUP107 NUP133 NUP153 NUP155 NUP160 NUP188 NUP205 NUP210 NUP214 NUP35 NUP37 NUP42 NUP43
NUP50 NUP50-DT NUP54 NUP58 NUP62 NUP62CL NUP85 NUP88 NUP93 NUP93-DT NUP98 NUS1 NUSAP1 NUTF2 NUTM1 NUTM2A-AS1 NUTM2B-AS1 NVL NWD1 NXF1 NXN NXNL2 NXPE2 NXPE3 NXPH4
NXT1 NXT2 NYAP1 OAF OARD1 OAS1 OAS2 OAS3 OASL OASL2P OAT OAZ1 OAZ2 OAZ3 OBI1 OBSCN-AS1 OBSL1 OCA2 OCEL1 OCIAD1 OCLN ODAD1 ODAD3 ODAD4 ODAPH
ODF2 ODF2L ODR4 OFD1 OGA OGDH OGDHL OGFOD1 OGFOD2 OGFOD3 OGFR OGFR-AS1 OGG1 OGT OIP5 OIP5-AS1 OLA1 OLFML3 OLIG1 OLMALINC OLR1 OMA1 ONECUT2 OOEP OPA1
OPA3 OPLAH OPN3 OPRL1 OR10AA1P OR10J6P OR2W3 OR4A13P OR4D8P OR4Q3 OR51B5 OR5AM1P OR6C3 OR6D1P OR6E1P OR7E14P ORAI1 ORC1 ORC2 ORC3 ORC4 ORC5 ORC6 ORMDL1 ORMDL2
ORMDL3 OS9 OSBP OSBP2 OSBPL10 OSBPL11 OSBPL1A OSBPL3 OSBPL5 OSBPL6 OSBPL7 OSBPL8 OSBPL9 OSCAR OSCP1 OSER1 OSER1-DT OSGEP OSGEPL1 OSGEPL1-AS1 OSGIN1 OSGIN2 OSM OSMR OSR2
OST4 OSTC OSTF1 OSTM1 OTOP2 OTP OTUB1 OTUB2 OTUD1 OTUD3 OTUD4 OTUD5 OTUD6B OTUD6B-AS1 OTUD7A OTUD7B OTULIN OTULIN-DT OTULINL OTX1 OVCA2 OVOL2 OXA1L OXA1L-DT OXCT1
OXLD1 OXNAD1 OXR1 OXSM OXSR1 OXTR P2RX4 P2RX5 P2RX6 P2RX7 P2RY1 P2RY11 P2RY12 P2RY13 P2RY2 P2RY6 P2RY8 P3H1 P3H3 P3H4 P4HA1 P4HA2 P4HA3 P4HB P4HTM
PA2G4 PAAF1 PABIR1 PABIR2 PABIR3 PABPC1 PABPC1L PABPC4 PABPN1 PACC1 PACRG PACRGL PACSIN1 PACSIN2 PACSIN3 PADI1 PADI2 PADI4 PAF1 PAFAH1B2 PAFAH1B3 PAFAH2 PAGR1 PAH PAICS
PAIP1 PAIP2 PAIP2B PAK1 PAK2 PAK3 PAK4 PAK6-AS1 PALB2 PALD1 PALLD PALMD PALS1 PALS2 PAM PAM16 PAN2 PAN3 PANK1 PANK1-AS1 PANK2 PANK3 PANK4 PANX1 PANX2
PAPLN PAPOLA PAPOLG PAPSS1 PAQR3 PAQR4 PAQR8 PARAIL PARD3 PARD3B PARD6A PARD6B PARG PARGP1 PARK7 PARL PARN PARP1 PARP10 PARP11 PARP11-AS1 PARP12 PARP14 PARP16 PARP2
PARP3 PARP4 PARP6 PARP8 PARP9 PARPBP PARS2 PARVA PARVB PARVG PASK PATL1 PATL1-DT PATL2 PATZ1 PAWR PAWRP1 PAX3 PAX8 PAX8-AS1 PAX9 PAXBP1 PAXBP1-AS1 PAXIP1 PAXIP1-DT
PBK PBLD PBRM1 PBX1 PBX2 PBX4 PBXIP1 PC PCAT19 PCAT7 PCBD1 PCBD2 PCBP1 PCBP1-AS1 PCBP2 PCBP3 PCBP4 PCCA PCCB PCDH1 PCDH10 PCDH10-DT PCDH7 PCDH9 PCDHA12
PCDHA7 PCDHAC2 PCDHGA11 PCDHGC3 PCED1B PCED1B-AS1 PCF11 PCGF1 PCGF2 PCGF3 PCGF3-AS1 PCGF5 PCGF6 PCID2 PCIF1 PCK1 PCK2 PCLAF PCM1 PCMT1 PCMTD1 PCNA PCNP PCNT PCNX1
PCNX3 PCNX4 PCNX4-DT PCOLCE PCOLCE-AS1 PCOLCE2 PCSK4 PCSK5 PCSK7 PCSK9 PCTP PCYOX1 PCYOX1L PCYT1A PCYT2 PDAP1 PDCD10 PDCD11 PDCD1LG2 PDCD2 PDCD2L PDCD2P1 PDCD4 PDCD5 PDCD6
PDCD6IP PDCD6IPP2 PDCD7 PDCL PDCL3 PDE1B PDE4A PDE4B PDE4C PDE4D PDE4D-AS1 PDE4DIP PDE6D PDE7A PDE7B-AS1 PDE8A PDE9A PDF PDGFA PDGFB PDHA1 PDHB PDHX PDIA2 PDIA3
PDIA4 PDIA5 PDIA6 PDIK1L PDK1 PDK2 PDK3 PDK4 PDLIM1 PDLIM2 PDLIM3 PDLIM5 PDLIM7 PDP1 PDP2 PDPK1 PDPR PDPR2P PDRG1 PDS5A PDS5B PDSS1 PDSS2 PDXDC1 PDXDC2P
PDXDC2P-NPIPB14P PDXK PDXP PDXP-DT PDYN-AS1 PDZD11 PDZD7 PDZD8 PDZD9 PEA15 PEA15-AS1 PEAK1 PEAK3 PEBP4 PECAM1 PECR PEDS1 PEDS1-UBE2V1 PEF1 PEG10 PELATON PELI1 PELI2 PELI3 PELO
PELO-AS1 PELP1 PELP1-DT PEMT PEPD PER1 PER2 PER3 PES1 PET100 PET117 PEX1 PEX10 PEX11A PEX11B PEX11G PEX12 PEX13 PEX14 PEX16 PEX19 PEX2 PEX26 PEX3 PEX39
PEX5 PEX6 PEX7 PFAS PFDN1 PFDN2 PFDN4 PFDN5 PFDN6 PFKFB2 PFKFB3 PFKFB3-AS1 PFKFB4 PFKM PFKP PFN1 PFN4 PFPLP PGAM1 PGAM5 PGAP2 PGAP3 PGAP4 PGAP6 PGBD2
PGBD4 PGBD5 PGC PGCKA1 PGD PGGHG PGGT1B PGK1 PGLS-DT PGM2 PGM2L1 PGM3 PGM5P2 PGM5P3-AS1 PGP PGRMC2 PGS1 PHACTR1 PHACTR2 PHACTR4 PHAF1 PHAX PHB1 PHB2 PHC1
PHC2 PHC3 PHETA1 PHF1 PHF11 PHF12 PHF13 PHF14 PHF19 PHF2 PHF20 PHF20L1 PHF21A PHF23 PHF3 PHF5A PHF6 PHF7 PHF8 PHIP PHKA1 PHKA2 PHKB PHKG2 PHLDA1
PHLDA2 PHLDB1 PHLPP1 PHLPP2 PHOSPHO1 PHOSPHO2 PHPT1 PHRF1 PHTF2 PHYH PI16 PI3 PI4K2A PI4KA PI4KB PIAS1 PIAS2 PIAS3 PIAS4 PIBF1 PICALM PICK1 PID1 PIDD1 PIERCE1
PIERCE2 PIEZO1 PIEZO2 PIF1 PIGA PIGB PIGBOS1 PIGC PIGF PIGG PIGH PIGK PIGL PIGM PIGN PIGO PIGO-AS1 PIGP PIGQ PIGS PIGT PIGU PIGV PIGW PIGX
PIGZ PIH1D1 PIH1D2 PIK3C2A PIK3C2B PIK3C3 PIK3CA PIK3CA-DT PIK3CB PIK3CD PIK3CD-AS1 PIK3CD-AS2 PIK3CG PIK3IP1 PIK3R1 PIK3R2 PIK3R3 PIK3R4 PIK3R5 PIKFYVE PILRA PIM1 PIM2 PIM3 PIMREG
PIN1 PIN1-DT PIN4 PINK1 PINX1 PIP4K2A PIP4K2B PIP4K2C PIP4P1 PIP4P2 PIP5K1A PIP5K1B PIP5K1C PIP5KL1 PIPOX PISD PITHD1 PITPNA PITPNA-AS1 PITPNB PITPNC1 PITPNM1 PITRM1 PITX1 PITX1-AS1
PITX3 PIWIL1 PIWIL2 PIWIL3 PIWIL4 PJA2 PJVK PKD1 PKD1-AS1 PKD1L2 PKD2 PKIA PKIB PKM PKMYT1 PKN1 PKN2 PKN2-AS1 PKN3 PKNOX1 PKP2 PKP3 PKP4 PKP4-AS1 PLA2G12A
PLA2G15 PLA2G4C PLA2G4D PLA2G4E-AS1 PLA2G6 PLAA PLAAT2 PLAAT3 PLAAT4 PLAC8 PLAG1 PLAGL1 PLAGL2 PLAU PLAUR PLB1 PLBD1 PLBD2 PLCB2 PLCB3 PLCD1 PLCD3 PLCE1 PLCG1 PLCH1
PLCH2 PLCL1 PLCL2 PLCXD1 PLCXD2 PLD1 PLD2 PLD3 PLD4 PLD6 PLEC PLEK PLEK2 PLEKHA2 PLEKHA3 PLEKHA4 PLEKHA5 PLEKHA7 PLEKHA8 PLEKHA8P1 PLEKHB1 PLEKHB2 PLEKHF1 PLEKHF2 PLEKHG2
PLEKHG4 PLEKHG5 PLEKHH1 PLEKHH2 PLEKHH3 PLEKHJ1 PLEKHM1 PLEKHM1P1 PLEKHM3 PLEKHN1 PLEKHO1 PLEKHO2 PLEKHS1 PLGRKT PLIN2 PLIN3 PLIN5 PLK2 PLK3 PLK4 PLLP PLOD1 PLOD2 PLOD3 PLPBP
PLPP3 PLPP5 PLPP6 PLPPR1 PLPPR2 PLRG1 PLS1 PLS3 PLSCR1 PLSCR2 PLSCR3 PLSCR4 PLTP PLXDC1 PLXNA1 PLXNA2 PLXNB1 PLXNB2 PLXNB3 PLXNC1 PM20D2 PMAIP1 PMEL PMEPA1 PMF1
PMF1-BGLAP PMFBP1 PML PMM1 PMP22 PMPCA PMPCB PMS1 PMS2 PMS2CL PMS2P3 PMS2P4 PMVK PNCK PNISR PNKD PNKP PNMA1 PNMT PNN PNO1 PNP PNPLA1 PNPLA2 PNPLA3
PNPLA4 PNPLA6 PNPLA7 PNPLA8 PNPO PNPT1 PNRC1 PNRC1-DT PNRC2 POC1A POC1B-GALNT4 POC5 POFUT1 POFUT2 POFUT4 POGK POGLUT1 POGLUT2 POGZ POLA1 POLA2 POLB POLD1 POLD2 POLD3
POLD4 POLDIP2 POLDIP3 POLE POLE2 POLE3 POLE4 POLG POLG-DT POLG2 POLH POLI POLK POLL POLM POLN POLQ POLR1A POLR1B POLR1C POLR1E POLR1F POLR1G POLR1H POLR1HASP
POLR2B POLR2C POLR2D POLR2E POLR2F POLR2F-AS1 POLR2G POLR2H POLR2I POLR2J3-UPK3BL2 POLR2J4 POLR2K POLR2L POLR2M POLR3A POLR3B POLR3C POLR3D POLR3E POLR3F POLR3G POLR3GL POLR3H POLR3K POLRMT
POM121 POM121C POMGNT1 POMK POMP POMT2 PON2 POP1 POP4 POP5 POP7 POPDC2 POR PORCN PORCN-DT POT1 POU2AF1 POU2F1 POU2F2 POU2F3 POU3F1 POU3F2 POU5F1 POU6F1 PPA1
PPA2 PPAN PPAN-P2RY11 PPARA PPARD PPARGC1A PPAT PPCDC PPCS PPDPF PPEF1 PPFIA1 PPFIA2 PPFIA3 PPFIA4 PPFIBP1 PPFIBP2 PPHLN1 PPIA PPIB PPIC PPID PPIE PPIEL PPIF
PPIG PPIH PPIL2 PPIL3 PPIL4 PPIL6 PPIP5K2 PPM1A PPM1B PPM1D PPM1F PPM1G PPM1H PPM1J PPM1K PPM1K-DT PPM1L PPM1M PPM1N PPME1 PPOX PPP1CA PPP1CB PPP1CC PPP1R10
PPP1R11 PPP1R12A PPP1R12B PPP1R12C PPP1R13B PPP1R13B-DT PPP1R13L PPP1R14B PPP1R14B-AS1 PPP1R15A PPP1R15B PPP1R16A PPP1R18 PPP1R1B PPP1R1C PPP1R2 PPP1R21 PPP1R26 PPP1R35 PPP1R37 PPP1R3B PPP1R3C PPP1R3D PPP1R3E PPP1R3F
PPP1R7 PPP1R8 PPP1R9A PPP1R9B PPP2CA PPP2CB PPP2R1A PPP2R1B PPP2R2A PPP2R2D PPP2R3A PPP2R3B PPP2R3C PPP2R5A PPP2R5B PPP2R5C PPP2R5D PPP2R5E PPP3CA PPP3CA-DT PPP3CB PPP3CB-AS1 PPP3R1 PPP4C PPP4R1
PPP4R3A PPP4R3B PPP4R3B-DT PPP5C PPP5D1P PPP6C PPP6R1 PPP6R2 PPP6R3 PPRC1 PPT1 PPT2 PPT2-EGFL8 PPTC7 PPWD1 PQBP1 PRADC1 PRADX PRAF2 PRAG1 PRAME PRAME-AS PRANCR PRC1 PRCC
PRCD PRCP PRDM1 PRDM10 PRDM10-DT PRDM11 PRDM15 PRDM2 PRDM8 PRDX1 PRDX2 PRDX3 PRDX4 PRDX5 PRDX6 PREB PRECSIT PRELID1 PRELID2 PRELID3A PRELID3BP5 PREP PREPL PREX1 PRICKLE3
PRICKLE4 PRIM1 PRIM2 PRIMPOL PRKAA1 PRKAA2 PRKAB1 PRKAB1-AS1 PRKAB2 PRKACA PRKACB PRKAG1 PRKAG2 PRKAG2-AS2 PRKAR1A PRKAR1B-AS2 PRKAR2B PRKCB PRKCD PRKCE PRKCG PRKCH PRKCH-AS1 PRKCI PRKCQ
PRKCQ-AS1 PRKCSH PRKCZ PRKCZ-DT PRKD2 PRKDC PRKG1-AS1 PRKG2-AS1 PRKN PRKRA PRKRIP1 PRKX PRKY PRLH PRLR PRMT1 PRMT2 PRMT2IP PRMT3 PRMT5 PRMT5-DT PRMT6 PRMT7 PRMT9 PRNP
PROCA1 PROCR PRODHLP PROM1 PRORP PRORSD1P PROS1 PROSER1 PROSER2 PROSER2-AS1 PROSER3 PRP4K PRPF18 PRPF19 PRPF3 PRPF31 PRPF38A PRPF38B PRPF39 PRPF39-DT PRPF4 PRPF40A PRPF40B PRPF6 PRPF8
PRPS1 PRPSAP1 PRPSAP2 PRR11 PRR12 PRR13 PRR14 PRR14L PRR15 PRR16 PRR3 PRR36 PRR4 PRR5 PRR5-ARHGAP8 PRR5L PRR7 PRRC1 PRRC2A PRRC2B PRRC2C PRRG2 PRRG4 PRRT1 PRRT1B
PRRT2 PRRT3-AS1 PRRT4 PRRX1 PRSS16 PRSS22 PRSS23 PRSS27 PRSS3 PRSS48 PRSS51 PRUNE1 PRUNE2 PRXL2A PRXL2B PRXL2C PSAP PSAT1 PSCA PSD4 PSEN1 PSEN2 PSENEN PSIP1 PSKH1
PSKH2 PSMA1 PSMA2 PSMA3 PSMA3-AS1 PSMA4 PSMA5 PSMA6 PSMA7 PSMB1 PSMB10 PSMB2 PSMB3 PSMB4 PSMB5 PSMB6 PSMB7 PSMB8 PSMB8-AS1 PSMB9 PSMC1 PSMC2 PSMC3 PSMC3IP PSMC4
PSMC5 PSMC6 PSMD1 PSMD10 PSMD11 PSMD12 PSMD13 PSMD14 PSMD14-DT PSMD2 PSMD3 PSMD4 PSMD5 PSMD6 PSMD7 PSMD7-DT PSMD8 PSMD9 PSME1 PSME2 PSME2P3 PSME3 PSME3IP1 PSMF1 PSMG1
PSMG2 PSMG3 PSMG3-AS1 PSMG4 PSPC1 PSPH PSRC1 PSTK PSTPIP2 PTAR1 PTBP1 PTBP2 PTBP3 PTCD1 PTCD2 PTCD3 PTCH1 PTDSS1 PTDSS2 PTEN PTER PTGER2 PTGER4 PTGES2 PTGES2-DT
PTGES3 PTGFRN PTGR1 PTGR2 PTGS2 PTHLH PTK2 PTK2B PTK6 PTMA PTOV1 PTOV1-AS1 PTP4A1 PTP4A2 PTPA PTPDC1 PTPN1 PTPN11 PTPN12 PTPN14 PTPN18 PTPN2 PTPN21 PTPN22 PTPN23
PTPN23-DT PTPN4 PTPN6 PTPRA PTPRC PTPRE PTPRF PTPRG PTPRH PTPRK PTPRN2 PTPRO PTPRS PTPRU PTPRZ1 PTRH1 PTRH2 PTRHD1 PTS PTTG1 PTTG1IP PTX3 PUDP PUF60 PUM1
PUM2 PUM3 PURA PURB PURG PUS1 PUS10 PUS3 PUS7 PUS7L PUSL1 PVR PVRIG PVT1 PWP1 PWWP2A PWWP3A PXDC1 PXMP2 PXMP4 PXN PXN-AS1 PXYLP1 PYCARD PYCR1
PYCR2 PYCR3 PYGL PYGO2 PYM1 PYROXD1 PYROXD2 PYURF PYY QARS1 QKI QNG1 QPCT QPCTL QRICH1 QRSL1 QSER1 QSOX1 QSOX2 QTGAL QTMAN QTRT1 QTRT2 R3HCC1 R3HCC1L
R3HDM1 R3HDM2 R3HDM2-DT R3HDM4 R3HDML-AS1 RAB10 RAB11A RAB11B RAB11B-AS1 RAB11FIP1 RAB11FIP2 RAB11FIP3 RAB11FIP4 RAB11FIP5 RAB12 RAB13 RAB14 RAB17 RAB17-DT RAB18 RAB19 RAB1A RAB1B RAB20 RAB21
RAB22A RAB23 RAB24 RAB25 RAB26 RAB27A RAB28 RAB29 RAB2A RAB2B RAB30 RAB30-DT RAB31 RAB33A RAB33B RAB33B-AS1 RAB34 RAB35 RAB36 RAB37 RAB39A RAB3A RAB3B RAB3C RAB3D
RAB3GAP1 RAB3GAP2 RAB3IL1 RAB40B RAB40C RAB43 RAB4A RAB4A-AS1 RAB4B RAB5A RAB5B RAB5C RAB5IF RAB6A RAB6C-AS1 RAB7A RAB7B RAB8A RAB8B RABAC1 RABEP1 RABEP2 RABEPK RABGAP1 RABGAP1L
RABGAP1L-DT RABGEF1 RABGGTA RABGGTB RABIF RABL2B RABL3 RAC1 RAC2 RAC3 RACGAP1 RACK1 RAD1 RAD17 RAD17P1 RAD18 RAD21 RAD21L1 RAD23A RAD23B RAD50 RAD51 RAD51-AS1 RAD51AP1 RAD51AP2
RAD51B RAD51C RAD51D RAD52 RAD54B RAD54L RAD9A RAD9B RADIL RAE1 RAET1K RAF1 RAG1 RAI14 RALA RALB RALBP1 RALGAPA2 RALGAPB RALGDS RALGPS1 RALY RAMAC RAMACL RAN
RANBP1 RANBP10 RANBP17 RANBP2 RANBP3 RANBP3-DT RANBP6 RANBP9 RANGAP1 RANGRF RAP1A RAP1B RAP1GAP RAP1GAP2 RAP1GDS1 RAP2A RAP2B RAP2C RAP2C-AS1 RAPGEF1 RAPGEF2 RAPGEF3 RAPGEF4 RAPGEF5 RAPGEF6
RAPGEFL1 RAPH1 RARA RARB RARG RARS1 RARS2 RASA1 RASA2 RASA3 RASAL2 RASAL2-AS1 RASD1 RASGEF1A RASGEF1B RASGRF2 RASGRP2 RASGRP3 RASGRP4 RASIP1 RASL11A RASL11B RASSF1 RASSF1-AS1 RASSF4
RASSF5 RASSF6 RASSF7 RAVER1 RAVER2 RB1 RB1-DT RB1CC1 RBAK RBAK-RBAKDN RBAKDN RBBP4 RBBP5 RBBP6 RBBP7 RBBP8 RBBP9 RBCK1 RBFA RBFOX2 RBIS RBKS RBL1 RBL2 RBM10
RBM11 RBM12 RBM12B RBM12B-DT RBM14 RBM14-RBM4 RBM15 RBM15-AS1 RBM15B RBM17 RBM18 RBM19 RBM22 RBM23 RBM25 RBM26 RBM26-AS1 RBM27 RBM27-POU4F3 RBM28 RBM3 RBM33 RBM33-DT RBM34 RBM38
RBM39 RBM4 RBM41 RBM42 RBM43 RBM45 RBM47 RBM48 RBM4B RBM5 RBM6 RBM7 RBM8A RBMS1 RBMX RBMX2 RBMXL1 RBPJ RBPMS RBPMS-AS1 RBSN RBX1 RC3H1 RC3H1-DT RC3H2
RCAN1 RCAN3 RCBTB2 RCC1 RCC1L RCC2 RCCD1 RCE1 RCHY1 RCL1 RCN1 RCN2 RCN3 RCOR1 RCOR3 RDH10 RDH10-AS1 RDH11 RDH13 RDH14 RDH5 RDM1P5 RDUR RECQL RECQL4
RECQL5 REEP1 REEP3 REEP4 REEP5 REEP6 REL REL-DT RELA RELB RELCH RELL1 RELL2 RELT RENBP REPIN1 REPS1 REPS2 RER1 RERE RERG RERGL RESF1 REST RETREG2
RETREG3 RETSAT REV1 REV3L REX1BD REXO1 REXO2 REXO4 REXO5 RFC1 RFC2 RFC3 RFC4 RFC5 RFESD RFFL RFK RFNG RFPL4B RFT1 RFTN1 RFWD3 RFX1 RFX2 RFX3
RFX5 RFX5-AS1 RFX7 RFXANK RFXAP RGL1 RGL2 RGMB RGMB-AS1 RGP1 RGS11 RGS12 RGS14 RGS16 RGS18 RGS19 RGS2 RGS20 RGS22 RGS3 RGS5 RGS6 RGS7 RGS9 RGS9BP
RHBDD1 RHBDD2 RHBDD3 RHBDF1 RHBDF2 RHCE RHEB RHEBL1 RHEX RHNO1 RHOA RHOBTB1 RHOBTB2 RHOBTB2-AS1 RHOBTB3 RHOC RHOD RHOF RHOG RHOQ RHOT1 RHOT2 RHOU RHOXF1-AS1 RHPN1
RHPN1-AS1 RHPN2 RIBC1 RIBC2 RIC1 RIC8A RIC8B RICTOR RIDA RIF1 RIGI RIIAD1 RILP RILPL2 RIMKLB RIMOC1 RIMS2 RIMS3 RIN1 RIN2 RIN3 RING1 RINT1 RIOK1 RIOK2
RIOK3 RIOX1 RIPK1 RIPK2 RIPK4 RIPOR1 RIPOR2 RIT1 RITA1 RLF RLIG1 RLIM RMC1 RMDN1 RMDN2 RMDN3 RMI1 RMI2 RMND1 RMND5A RMND5B RMP24 RMP64 RMRP RMST
RN7SK RN7SKP114 RN7SKP134 RN7SKP141 RN7SKP145 RN7SKP175 RN7SKP190 RN7SKP192 RN7SKP193 RN7SKP196 RN7SKP199 RN7SKP34 RN7SKP62 RN7SL1 RN7SL160P RN7SL181P RN7SL187P RN7SL2 RN7SL285P RN7SL30P RN7SL346P RN7SL36P RN7SL382P RN7SL38P RN7SL411P
RN7SL418P RN7SL446P RN7SL473P RN7SL521P RN7SL525P RN7SL575P RN7SL592P RN7SL635P RN7SL672P RN7SL692P RN7SL733P RN7SL749P RN7SL832P RN7SL861P RN7SL89P RNA5S12 RNA5SP155 RNA5SP162 RNA5SP184 RNA5SP21 RNA5SP219 RNA5SP241 RNA5SP242 RNA5SP243 RNA5SP269
RNA5SP283 RNA5SP323 RNA5SP375 RNA5SP38 RNA5SP40 RNA5SP402 RNA5SP41 RNA5SP431 RNA5SP442 RNA5SP478 RNA5SP492 RNA5SP528 RNASEH1 RNASEH1-DT RNASEH2A RNASEH2B RNASEH2C RNASEK RNASEK-C17orf49 RNASET2 RND1 RND2 RND3 RNF10 RNF103
RNF103-CHMP3 RNF11 RNF111 RNF113A RNF114 RNF115 RNF121 RNF122 RNF123 RNF126 RNF128 RNF13 RNF130 RNF135 RNF138 RNF139 RNF139-DT RNF14 RNF141 RNF144B RNF145 RNF149 RNF157 RNF157-AS1 RNF166
RNF167 RNF168 RNF17 RNF170 RNF181 RNF182 RNF183 RNF185 RNF186 RNF186-AS1 RNF187 RNF19A RNF19B RNF2 RNF20 RNF207 RNF208 RNF212 RNF213-AS1 RNF214 RNF216 RNF216P1 RNF217 RNF217-AS1 RNF220
RNF24 RNF25 RNF26 RNF31 RNF32 RNF32-DT RNF34 RNF38 RNF39 RNF4 RNF40 RNF41 RNF43 RNF44 RNF5 RNF6 RNF7 RNF8 RNFT1 RNFT1-DT RNFT2 RNGTT RNH1 RNMT RNPC3
RNPC3-DT RNPEP RNPEPL1 RNPS1 RNU1-1 RNU1-134P RNU1-142P RNU1-2 RNU11 RNU12 RNU2-11P RNU2-17P RNU2-2 RNU2-37P RNU2-4P RNU2-63P RNU4-2 RNU4-41P RNU4-86P RNU4ATAC RNU5A-1 RNU5A-8P RNU5B-1 RNU5D-1 RNU5E-4P
RNU5E-6P RNU5F-1 RNU5F-7P RNU6-1 RNU6-1017P RNU6-1055P RNU6-107P RNU6-1128P RNU6-112P RNU6-1231P RNU6-1262P RNU6-1276P RNU6-1300P RNU6-1301P RNU6-15P RNU6-163P RNU6-181P RNU6-194P RNU6-2 RNU6-204P RNU6-232P RNU6-299P RNU6-316P RNU6-354P RNU6-384P
RNU6-406P RNU6-413P RNU6-42P RNU6-433P RNU6-436P RNU6-450P RNU6-502P RNU6-520P RNU6-564P RNU6-570P RNU6-610P RNU6-619P RNU6-675P RNU6-686P RNU6-7 RNU6-728P RNU6-784P RNU6-797P RNU6-8 RNU6-842P RNU6-863P RNU6-9 RNU6-919P RNU6-928P RNU6-92P
RNU6-951P RNU6-952P RNU6-992P RNU6-993P RNU6ATAC RNU6ATAC15P RNU6ATAC32P RNU6ATAC39P RNU7-1 RNU7-169P RNU7-195P RNU7-27P RNVU1-1 RNVU1-14 RNVU1-15 RNVU1-19 RNVU1-21 RNVU1-22 RNVU1-23 RNVU1-27 RNVU1-28 RNVU1-2A RNVU1-3 RNVU1-4 RNVU1-6
RNY1 RNY4 RNY4P10 RO60 ROBO1 ROBO3 ROCK1P1 ROCK2 ROGDI ROMO1 ROPN1L ROR1 ROR1-AS1 RORA-AS1 RORC RP2 RP9 RPA1 RPA2 RPA3 RPAIN RPAP1 RPAP2 RPAP3 RPE
RPF1 RPF2 RPGR RPGRIP1 RPGRIP1L RPH3AL RPH3AL-AS1 RPIA RPL10 RPL10A RPL10P15 RPL10P7 RPL11 RPL12 RPL12P3 RPL13 RPL13A RPL13P5 RPL14 RPL15 RPL17 RPL17-C18orf32 RPL17P23 RPL17P41 RPL18
RPL18A RPL18P4 RPL19 RPL19P11 RPL21 RPL21P126 RPL21P13 RPL21P43 RPL22 RPL22L1 RPL22P3 RPL23 RPL23A RPL23AP77 RPL23AP79 RPL23AP82 RPL24 RPL26 RPL26L1 RPL26L1-AS1 RPL26P13 RPL27 RPL27A RPL28 RPL29
RPL3 RPL30 RPL31 RPL31P25 RPL32 RPL32P23 RPL32P3 RPL32P30 RPL34 RPL34-DT RPL34P1 RPL34P8 RPL35 RPL35A RPL36 RPL36A RPL36A-HNRNPH2 RPL36AL RPL37 RPL37A RPL37A-DT RPL37AP6 RPL38 RPL39 RPL39L
RPL4 RPL5 RPL5P24 RPL6 RPL7 RPL7A RPL7AP74 RPL7AP80 RPL7AP82 RPL7L1 RPL7L1P8 RPL7P24 RPL7P30 RPL7P37 RPL7P50 RPL7P52 RPL7P60 RPL7P7 RPL8 RPL9 RPL9P25 RPLP0 RPLP1 RPLP2 RPLP2P4
RPN1 RPN2 RPP14 RPP21 RPP25 RPP25L RPP30 RPP38 RPP38-DT RPP40 RPPH1 RPRD1A RPRD1B RPRD2 RPS10 RPS10-NUDT3 RPS11 RPS12 RPS13 RPS14 RPS15 RPS15A RPS15AP16 RPS16 RPS16P6
RPS17 RPS17P6 RPS18 RPS19 RPS19BP1 RPS2 RPS20 RPS20P28 RPS20P31 RPS20P33 RPS21 RPS21-DT RPS23 RPS24 RPS25 RPS26 RPS27 RPS27A RPS27L RPS28 RPS29 RPS29P22 RPS2P37 RPS3 RPS3A
RPS3AP46 RPS4X RPS4XP16 RPS4Y1 RPS5 RPS6 RPS6KA1 RPS6KA2 RPS6KA3 RPS6KA4 RPS6KA5 RPS6KB1 RPS6KB2 RPS6P17 RPS7 RPS8 RPS9 RPSA RPSAP31 RPTOR RPUSD1 RPUSD2 RPUSD3 RPUSD4 RRAGA
RRAGB RRAGC RRAGC-DT RRAS RRAS2 RRBP1 RRM1 RRM2 RRM2B RRN3 RRN3P1 RRP1 RRP12 RRP15 RRP1B RRP36 RRP7A RRP7BP RRP8 RRP9 RRS1 RRS1-DT RSAD1 RSAD2 RSBN1
RSBN1L RSF1 RSL1D1 RSL24D1 RSPH1 RSPH1-DT RSPH14 RSPH3 RSPH4A RSPRY1 RSRC1 RSRC2 RSRP1 RSU1 RTBDN RTCA RTCB RTEL1 RTEL1-TNFRSF6B RTF1 RTF2 RTKN RTKN2 RTL10 RTL6
RTL8A RTL8C RTN2 RTN3 RTN4 RTN4IP1 RTP4 RTRAF RTTN RUBCN RUFY1 RUFY3 RUFY4 RUMY1 RUMY2 RUNDC3A RUNDC3B RUNX2 RUNX3 RUSC1 RUSC1-AS1 RUSC2 RUSF1 RUSF1-DT RUVBL1
RUVBL1-AS1 RUVBL2 RWDD1 RWDD2A RWDD3 RWDD3-DT RWDD4 RXFP1 RXFP4 RXRA RXRB RXYLT1 RYK RYR1 RYR2 RYR3 S100A1 S100A10 S100A11 S100A13 S100A14 S100A16 S100A2 S100A3 S100A4
